Organism: Mus musculus
Source: Gene Ontology annotations
Aspect: biological process
Evidence codes: IDA direct assay; IMP mutant phenotype; ISO sequence orthology

Genes annotated directly (3):
- Gsk3b (glycogen synthase kinase 3 beta): involved in, ISO
- Shh (sonic hedgehog signaling molecule): involved in, IMP (occurs in floor plate) PMID:19122665
- Wnt3a (WNT family member 3A): involved in, IDA (occurs in midbrain) PMID:14557550

GO term: negative regulation of dopaminergic neuron differentiation
Any process that stops, prevents or reduces the frequency, rate or extent of dopaminergic neuron differentiation.
Identifier: GO:1904339
Synonyms: down regulation of dopaminergic neuron differentiation; down-regulation of dopaminergic neuron differentiation; downregulation of dopaminergic neuron differentiation
Parent terms: is a negative regulation of neuron differentiation; is a regulation of dopaminergic neuron differentiation
Regulates: negatively regulates dopaminergic neuron differentiation
